# carnitine palmitoyltransferase I deficiency

Organism: Homo sapiens
Source: Rat Genome Database disease ontology annotations
Evidence codes: EXP inferred from experiment; IAGP association of genotype and phenotype; ISS sequence or structural similarity

A lipid metabolism disorder that is characterized by impaired mitochondrial oxidation of long chain fatty acids in the liver and kidneys resulting in episodes of illness- or fasting-induced hypoketotic hypoglycemia, and has material basis in autosomal recessive inheritance of homozygous or compound heterozygous mutation in the carnitine palmitoyltransferase 1A gene (CPT1A) on chromosome 11q13.

Genes annotated directly (2):
- CPT1A (carnitine palmitoyltransferase 1A): EXP from CTD; IAGP from ClinVar; IAGP from OMIM; 18 more
- TANC2 (tetratricopeptide repeat, ankyrin repeat and coiled-coil containing 2): IAGP from ClinVar PMID:25741868

Identifier: DOID:0090129
Synonyms: carnitine palmitoyl transferase 1A deficiency; carnitine palmitoyl transferase 1 deficiency; carnitine palmitoyltransferase 1 deficiency; Carnitine Palmitoyltransferase IA Deficiency; carnitine palmitoyl transferase IA deficiency; CARNITINE PALMITOYLTRANSFERASE TYPE I DEFICIENCY
Parent terms: is a lipid metabolism disorder; is a hypoglycemia
